Disease: developmental and epileptic encephalopathy 34
Species: Mus musculus
Database: Alliance of Genome Resources disease annotations
Description: A developmental and epileptic encephalopathy characterized by infantile onset of refractory migrating focal seizures, developmental regression and severe global impairment that has material basis in homozygous or compound heterozygous mutation in the SLC12A5 gene on chromosome 20q12.
Identifier: DOID:0080460
Synonyms: DEE34; early infantile epileptic encephalopathy 34; EIEE34
Parent terms: is a early infantile epileptic encephalopathy; is a autosomal recessive disease; is a developmental and epileptic encephalopathy
Evidence codes: IEA electronic annotation

Associated genes (1):
- Slc12a5 (solute carrier family 12, member 5): implicated via orthology, IEA based on SLC12A5 (Hsa)
